alpha-1,6-mannosylglycoprotein 2-beta-N-acetylglucosaminyltransferase activity
Macaca mulatta, Gene Ontology annotations

Catalysis of the reaction: UDP-N-acetyl-D-glucosamine + alpha-D-mannosyl-1,6-(N-acetyl-beta-D-glucosaminyl-1,2-alpha-D-mannosyl-1,3)-beta-D-mannosyl-R = UDP + N-acetyl-beta-D-glucosaminyl-1,2-alpha-D-mannosyl-1,6-(N-acetyl-beta-D-glucosaminyl-1,2-alpha-D-mannosyl-1,3)-beta-D-mannosyl-R.

Identifier: GO:0008455
Synonyms: alpha-1,6-mannosylglycoprotein beta-1,2-N-acetylglucosaminyltransferase activity
Parent terms: is a acetylglucosaminyltransferase activity; is a catalytic activity, acting on a glycoprotein
Aspect: molecular function
Evidence codes: IBA biological aspect of ancestor; IEA electronic annotation

Genes annotated directly (1):
- MGAT2 (alpha-1,6-mannosyl-glycoprotein 2-beta-N-acetylglucosaminyltransferase): enables, IBA; IEA
